# maintenance of protein location in extracellular region

Organism: Drosophila melanogaster
Source: Gene Ontology annotations
Aspect: biological process
Evidence codes: IGI genetic interaction; IMP mutant phenotype

Any process in which a protein is maintained in a specific location within the extracellular region and is prevented from moving elsewhere.

Genes annotated directly (3):
- dally (division abnormally delayed): involved in, IMP PMID:12620978; IMP PMID:20412775; IMP PMID:22872085; IMP PMID:23276604
- boi (brother of ihog): involved in, IMP PMID:21098113; IGI with ihog PMID:23276604
- ihog (interference hedgehog): involved in, IGI with boi PMID:23276604

Identifier: GO:0071694
Parent terms: is a maintenance of protein location; part of protein localization to extracellular region
